# 4-cresol

Organism: Homo sapiens
Source: Harmonizome dataset CTD Gene-Chemical Interactions
Set type: chemical
Association: gene-chemical associations by manual literature curation
Measurement: association by literature curation

Genes (15):
- TNF (tumor necrosis factor)
- ICAM1 (intercellular adhesion molecule 1)
- CYP1A2 (cytochrome P450 family 1 subfamily A member 2)
- F11R (F11 receptor)
- GJA1 (gap junction protein alpha 1)
- CTNND1 (catenin delta 1)
- PRKCA (protein kinase C alpha)
- CX3CL1 (C-X3-C motif chemokine ligand 1)
- CYP2E1 (cytochrome P450 family 2 subfamily E member 1)
- IL1B (interleukin 1 beta)
- ALB (albumin)
- VCAM1 (vascular cell adhesion molecule 1)
- CYP2D6 (cytochrome P450 family 2 subfamily D member 6 (gene/pseudogene))
- CDH2 (cadherin 2)
- SULT1A1 (sulfotransferase family 1A member 1)

Link: http://ctdbase.org/detail.go?type=chem&acc=C032538
